lissencephaly 6
Xenopus laevis, Alliance of Genome Resources disease annotations

A microlissencephaly characterized by severe microcephaly, developmental delay, lissencephaly, pachygyria, and hypoplasia of the corpus callosum that has material basis in homozygous or compound heterozygous mutation in the KATNB1 gene on chromosome 16q21.

Identifier: DOID:0112236
Synonyms: KATNB1-RELATED CONDITION; LIS6; lissencephaly 6 with microcephaly
Parent terms: is a autosomal recessive disease; is a microlissencephaly; is a microcephaly
Evidence codes: IEA electronic annotation

Associated genes (2):
- katnb1.L (katanin regulatory subunit B1 L homeolog): implicated via orthology, IEA based on KATNB1 (Hsa)
- katnb1.S (katanin regulatory subunit B1 S homeolog): implicated via orthology, IEA based on KATNB1 (Hsa)
